microRNA set: CDP-diacylglycerol-inositol 3-phosphatidyltransferase activity (GO:0003881)
Species: Homo sapiens
Database: miEAA, GO Annotations indirect mature

microRNAs (41):
- hsa-miR-302a-3p
- hsa-miR-7151-3p
- hsa-miR-526b-3p
- hsa-miR-93-5p
- hsa-miR-520c-3p
- hsa-miR-4731-5p
- hsa-miR-520e-3p
- hsa-miR-512-3p
- hsa-miR-1972
- hsa-miR-150-5p
- hsa-miR-519d-3p
- hsa-miR-6778-3p
- hsa-miR-6506-5p
- hsa-miR-186-3p
- hsa-miR-6504-3p
- hsa-miR-106b-5p
- hsa-miR-4755-3p
- hsa-miR-17-5p
- hsa-miR-302e
- hsa-miR-1229-3p
- hsa-miR-5589-5p
- hsa-miR-520h
- hsa-miR-302d-3p
- hsa-miR-26b-5p
- hsa-miR-372-3p
- hsa-miR-373-3p
- hsa-miR-520g-3p
- hsa-miR-331-3p
- hsa-miR-16-5p
- hsa-miR-20b-5p
- hsa-miR-302b-3p
- hsa-miR-302c-3p
- hsa-miR-106a-5p
- hsa-miR-619-5p
- hsa-miR-520d-3p
- hsa-miR-5089-5p
- hsa-let-7b-5p
- hsa-miR-520b-3p
- hsa-miR-4438
- hsa-miR-20a-5p
- hsa-miR-520a-3p
